Organism: Homo sapiens
Source: Alliance of Genome Resources disease annotations
Evidence codes: IAGP association of genotype and phenotype

Associated genes (1):
- KAT6A (lysine acetyltransferase 6A): implicated, IAGP

Disease: Arboleda-Tham syndrome
An autosomal dominant intellectual developmental disorder that has material basis in an autosomal dominant mutation of the KAT6A gene on chromosome 8p11.21.
Identifier: DOID:0070062
Synonyms: ARTHS; autosomal dominant intellectual disability-craniofacial anomalies-cardiac defects syndrome; autosomal dominant mental retardation 32; autosomal dominant non-syndromic intellectual disability 32; KAT6A-RELATED CONDITION; KAT6A-RELATED DISORDERS
Parent terms: is a autosomal dominant intellectual developmental disorder; is a microcephaly; is a syndrome; is a Multiple Abnormalities; is a Developmental Disabilities
